# cell cycle G1/S phase transition

Organism: Homo sapiens
Source: Harmonizome dataset GO Biological Process Annotations 2023
Set type: biological process
Association: gene-biological process associations from curated gene annotations
Measurement: association by literature curation

The cell cycle process by which a cell in G1 phase commits to S phase. (Gene Ontology, GO_0044843)

Genes (53):
ACVR1B, BCAT1, CACUL1, CAMK2A, CCNA2, CCND1, CCND2, CCND3, CCNE1, CCNE2, CDC25A, CDC34, CDC7, CDK2, CDK3, CDK4, CDK6, CDKN1A, CDKN1B, CDKN3, CUL1, CUL2, CUL3, CUL4A, CUL4B,
CUL5, DBF4, E2F1, E2F3, EIF4E, EIF4EBP1, GPR132, GSPT1, HINFP, KHDRBS1, LATS1, LATS2, MAP3K11, MYC, PHF8, PIM2, PLK2, PLK3, POLE, PPP6C, RCC1, RPS6KB1, SPDYA, TRIM71, USP26,
USP29, USP37, ZNF324

Link: http://amigo.geneontology.org/amigo/term/GO_0044843
